# PD050592

Organism: Homo sapiens
Source: Probes & Drugs

Targets (12):
- P2RX2 (purinergic receptor P2X 2): cellular pActivity 5.82
- P2RX4 (purinergic receptor P2X 4): biochemical pActivity 6.0; cellular pActivity 5.0
- P2RY6 (pyrimidinergic receptor P2Y6): partial agonist; biochemical pActivity 4.0
- P2RX1 (purinergic receptor P2X 1): biochemical pActivity 7.27
- P2RY11 (purinergic receptor P2Y11): agonist; biochemical pActivity 4.3
- ENPP1 (ectonucleotide pyrophosphatase/phosphodiesterase 1): biochemical pActivity 5.3; cellular pActivity 4.64
- P2RY1 (purinergic receptor P2Y1): antagonist, partial agonist; biochemical pActivity 6.4; cellular pActivity 7.47
- P2RX5 (purinergic receptor P2X 5): biochemical pActivity 6.0
- P2RY13 (purinergic receptor P2Y13): agonist; biochemical pActivity 7.7
- P2RY12 (purinergic receptor P2Y12): biochemical pActivity 8.96
- P2RX6 (purinergic receptor P2X 6): biochemical pActivity 6.22
- P2RX3 (purinergic receptor P2X 3): biochemical pActivity 6.46
